junctional epidermolysis bullosa non-Herlitz type
Homo sapiens, Alliance of Genome Resources disease annotations

A junctional epidermolysis bullosa characterized by skin and mucosal blistering, nail dystrophy or nail absence and enamel hypoplasia and that has material basis in homozygous or compound heterozygous mutation in several genes including COL17A1, ITGB4 and the 3 genes that encode the subunits of laminin-5: LAMA3, LAMB3, and LAMC2. The non-Herlitz type is less severe than the related Herlitz type of junctional epidermolysis bullosa.

Identifier: DOID:0060738
Synonyms: epidermolysis bullosa junctionalis, Disentis type; epidermolysis bullosa junctionalis, non-Herlitz type; epidermolysis bullosa junctionalis, severe nonlethal; generalized junctional epidermolysis bullosa, non-Herlitz type; JEB-nH gen; JEN-nH
Parent terms: is a autosomal recessive disease; is a junctional epidermolysis bullosa
Evidence codes: IEA electronic annotation

Associated genes (5):
- LAMA3 (laminin subunit alpha 3): implicated via orthology, IEA based on Lama3 (Mmu)
- LAMB3 (laminin subunit beta 3): implicated via orthology, IEA based on Lamb3 (Mmu)
- LAMC2 (laminin subunit gamma 2): implicated via orthology, IEA based on Lamc2 (Mmu)
- ITGB4 (integrin subunit beta 4): implicated via orthology, IEA based on Itgb4 (Mmu)
- COL17A1 (collagen type XVII alpha 1 chain): implicated via orthology, IEA based on Col17a1 (Mmu)
